# Oligodendrocyte precursor cell, Superior frontal gyrus

Organism: Homo sapiens
Source: CellMarker 2.0
Tissue: Superior frontal gyrus
Condition: normal

Marker genes (1):
- FDGFRA: experiment (PMID 33432193)

Cell Ontology: CL:0002453
Papers: Molecular characterization of selectively vulnerable neurons in Alzheimer's disease. Nature neuroscience 2021 (PMID 33432193)
